Organism: Homo sapiens
Source: Enrichr library Rummagene signatures
Set type: gene sets mined from supplementary tables of open-access papers
Resource: https://rummagene.com/

Labelled down (218):
RAD51C, CCDC150, SDCCAG8, ARID5B, TOB2, PEX5L, UBASH3B, NCOA3, SERPINA5, SGTB, DTNB, ACSL3, WIPI2, NDRG4, JUP, GINS2, GABBR2, HSBP1L1, SERINC3, GLS2, CECR2, MMP12, SLC24A5, TMOD1, CYBRD1,
SLITRK5, CHMP1B, ODC1, MYH9, ZFAND2B, SLC25A52, COQ10B, MTIF3, EIF2S3, BBOX1, H2AC4, TEX9, HBEGF, SMARCC2, ITGB1BP1, NKIRAS1, ITM2B, PHLPP1, NPHP3, TMEM220, RABGAP1, PANX1, TUBA1A, FLT1, RHOA,
GPR137B, MFF, PILRB, SLC16A4, PRUNE2, CD59, BTBD10, PKD1L3, EIF4A2, DENND1C, GATA3, CSRNP1, ARHGEF12, SPPL2B, ANKFY1, KIAA0319, KIT, NME7, CTNS, OCLN, TASOR2, PTPN22, HIVEP2, WHAMM, DOCK1,
NASP, ETNK2, DLGAP5, CNN3, SOSTDC1, TMEM17, DKK3, MLLT11, HNRNPA3, GGTA1, NUP153, MAP3K4, KDM1B, ANGPTL1, NR2E1, SUV39H2, ENO1, FLYWCH1, IPO7, MYH15, PTPRG, MIA3, FAR2, CERT1, GOLPH3L,
AGMAT, PRR7, ANXA6, ABI3BP, PLEKHA1, FOXN3, AP1S3, GNPNAT1, BOLA1, DENND4C, BBS7, HCFC2, RFC5, IRAG1, TUBA1C, CDH23, KIAA2013, KDELR2, ST3GAL6, SLC25A51, H2AC8, VGLL4, LSM11, TAOK3, ASRGL1,
EME1, LMAN1, KDM4A, FGF1, NFKB1, DNM1L, MAGI1, GPR65, LYSMD4, MYADM, RALB, PNRC2, DCAF4, FAM107B, PDE4D, RAB6B, KCTD8, MYO5B, PIP4K2A, TAF15, ETFA, ITSN1, ATP6V1B1, MTOR, TTN,
MARK2, DAB2, LIFR, RALA, FBXO11, ROCK2, SPON1, SETDB1, GRTP1, MAFG, PSMD3, PRRC1, DNAAF2, PLTP, MTO1, EGR1, EIF2S3B, DCAF4L1, KDELR3, TOMM20L, TTC19, PYROXD1, FAM8A1, APPL2, MSX2,
SLC6A4, ANP32CP, RAB20, DCAF4L2, FAM184B, FGR, GLCE, ANP32A, DNMT3A, CRCP, KRT222, FAM149B1, SREBF1, ATF6, USP6NL, NEXN, NSUN7, CEP95, HDAC4, ARL10, TPP2, DBX1, GAS2, CD302, NOX4,
GATA2, MAP4, CNDP1, WSB2, EFR3A, EZR, RECQL, REV1, GLS, CBFA2T3, QRSL1, CEBPG, CCDC191, CAP1, SMAD9, SLC35D1, DUT, GSN

Gene list: PMC4162962-12864 2014 6433 MOESM7 ESM.xls-Down-Regulated-Unnamed 1
Study: PMC4162962
